# Human rhinovirus A74 3D (polymerase)

Organism: Homo sapiens
Source: Enrichr library Virus-Host PPI P-HIPSTer 2020
Set type: human proteins that interact, or are predicted to interact, with a virus or viral protein
Resource: http://phipster.org/

Genes (9):
STAT3, YWHAZ, TP53, GRB2, CDK2, APP, NPM1, CUL3, CUL1
